Organism: Drosophila melanogaster
Source: Alliance of Genome Resources disease annotations
Evidence codes: IEA electronic annotation

Associated genes (2):
- pall (pallbearer): implicated via orthology, IEA based on FBXO28 (Hsa)
- dmpd (dampened): implicated via orthology, IEA based on FBXO28 (Hsa)

Disease: developmental and epileptic encephalopathy 100
A developmental and epileptic encephalopathy characterized by onset of variable types of seizures in the first months or years of life preceded by global developmental delay that has material basis in heterozygous mutation in the FBXO28 gene on chromosome 1q42.
Identifier: DOID:0070386
Synonyms: DEE100; early infantile epileptic encephalopathy 100; FBXO28-RELATED CONDITION
Parent terms: is a autosomal dominant disease; is a developmental and epileptic encephalopathy
